Disease: Rectovaginal Fistula
Species: Rattus norvegicus
Database: Rat Genome Database disease ontology annotations
Description: An abnormal anatomical passage between the RECTUM and the VAGINA.
Identifier: DOID:9000101
Synonyms: Rectovaginal Fistulas
Parent terms: is a anal fistula; is a Vaginal Fistula
Evidence codes: ISO sequence orthology

Genes annotated directly (2):
- Alx4 (ALX homeobox 4): ISO from ClinVar PMID:19692347
- Sall1 (spalt-like transcription factor 1): ISO from ClinVar PMID:10533063
